# neuroblast MP2

Organism: Drosophila melanogaster
Source: Alliance of Genome Resources curated wild-type expression

Midline precursor cell that forms during the first wave of delamination in the medial column and divides only once (Schmid et al., 1999). In the embryo, one of these cells can be found in each hemisegment from S3-A10 and three are found in S1 (Birkholz et al., 2013; Urbach et al., 2016). In abdominal and thoracic segments, it produces the intersegmental interneurons dMP2 and vMP2 (Schmid et al., 1999).

Genes expressed here (17):
- odd (odd skipped): (embryonic stage 10, in situ reporter) PMID:17239821; (embryonic stage 11, in situ reporter) PMID:17239821; 1 more
- mam (mastermind): (embryonic stage 10, immunohistochemistry) PMID:8725234; (embryonic stage 9, immunohistochemistry) PMID:8725234; 2 more
- Oli (Olig family): (embryonic stage 10, RNA in situ) PMID:18795949
- hb (hunchback): (embryonic stage 11, in situ reporter) PMID:17239821; (embryonic stage 10, in situ reporter) PMID:17239821
- fkh (fork head): (embryonic stage 11, in situ reporter) PMID:17239821
- pros (prospero): (embryonic stage, immunohistochemistry) PMID:7588053
- nerfin-1 (nervous fingers 1): (embryonic stage 8, RNA in situ) PMID:11025227; (embryonic stage 7, RNA in situ) PMID:11025227; 2 more
- Hsp23 (Heat shock protein 23): (embryonic stage 11, in situ reporter) PMID:14617383; (embryonic stage 11, immunohistochemistry) PMID:14617383; 1 more
- vnd (ventral nervous system defective): (embryonic stage 11, RNA in situ) PMID:9832512
- gcm (glial cells missing): (embryonic stage, in situ reporter) PMID:10603342
- kn (knot): (embryonic stage 15, in situ reporter) PMID:21695052
- ftz (fushi tarazu): (embryonic stage 10, immunohistochemistry) PMID:2892267; (embryonic stage 10, in situ reporter) PMID:1295739
- NetB (Netrin-B): (embryonic stage, RNA in situ) PMID:8780645
- Hey (Hairy/E(spl)-related with YRPW motif): (embryonic stage 10, immunohistochemistry) PMID:20040486
- pon (partner of numb): (embryonic stage, immunohistochemistry) PMID:12101099
- pins (partner of inscuteable): (embryonic stage, immunohistochemistry) PMID:12101099
- ac (achaete): (embryonic stage 10, in situ reporter) PMID:17239821; (embryonic stage 9, RNA in situ) PMID:11071757; 4 more

Identifier: FBbt:00001382
Parent terms: is a stage 1 neuroblast; is a segmentally-repeated neuroblast
